Set: cation-transporting ATPase activity (GO:0019829)
Species: Caenorhabditis elegans
Database: WormEnrichr library Coexpression Predicted GO Molecular Function 2018
Set type: genes predicted for the term from their co-expression with genes already linked to it

Genes (191):
aat-5, abce-1, AC3.5, ace-2, acl-7, acox-1.4, adk-1, ads-1, aldo-1, alh-1, alh-12, alh-3, alh-5, alh-6, amt-4, anmt-2, apy-1, aqp-7, asb-2, asg-2, asp-1, asp-2, azin-1, B0303.11, bcat-1,
best-14, C04E12.4, C14H10.3, C18B2.5, C31H5.6, C46G7.1, cah-4, camt-1, cept-1, clp-1, cpna-1, cpr-5, cpz-2, cri-3, csq-1, ctsa-2, ctsa-3.1, cyc-2.1, daf-12, daf-22, daf-9, dapk-1, dhcr-24, dlk-1, dnbp-1,
dnpp-1, dpyd-1, eat-6, ech-5, eef-1A.2, eelo-2, eif-3.E, eif-3.H, elo-1, elo-2, elo-3, eppl-1, eps-8, etfa-1, exc-15, F09E5.3, F21D12.3, F22E12.1, F56F10.1, fard-1, gap-1, gba-1, gcp-2.1, gcst-1, gldc-1,
glt-1, gly-5, gly-8, gon-1, got-1.2, got-2.2, gst-36, gta-1, haao-1, haf-4, haf-9, hda-4, hif-1, him-4, hpd-1, hyl-2, inx-16, ipgm-1, K02F3.2, kcc-1, kcc-2, ketn-1, kin-2, klp-4, kvs-5,
lev-11, lgc-50, mbl-1, mct-3, mct-4, mdh-2, men-1, mev-1, mgl-2, mop-25.1, mrp-1, mrp-3, msi-1, mup-2, mxl-3, myo-3, myrf-1, nas-37, nduf-7, nduf-9, ndus-8, nep-2, nhl-1, nhr-85, nhx-2,
nhx-8, nkb-1, nkb-3, nuo-5, oatr-1, pan-1, pcp-1, pcp-2, pcp-3, pcp-4, pde-6, pept-1, pgk-1, pgp-10, pgp-12, pgp-3, pmt-1, prdh-1, ptc-3, R07E3.1, rack-1, rhr-1, rpl-18, saeg-1, sdha-1,
slc-36.2, smd-1, spl-1, srf-3, T10H10.2, T16G12.1, tax-6, tba-4, tdo-2, timm-23, tmc-1, tnt-2, tom-1, tpa-1, tpi-1, trak-1, tufm-1, twk-8, ucr-1, ugt-16, ugt-17, ugt-58, unc-15, unc-54, vha-1,
vha-11, vha-12, vha-16, vha-4, vha-5, vha-6, wars-1, Y16B4A.2, Y32F6A.4, Y32F6B.1, Y47G6A.19, Y70G10A.3, ZC434.9, zip-3, zmp-3, zyx-1
